OSR1 (odd-skipped related transcription factor 1)
Homo sapiens, ChEA3 tissue library, lymphatic

Content: genes co-expressed with the factor in samples of this tissue

Co-expressed genes (300):
ECRG4, HSPB7, PI16, SOD3, CD248, SCARA5, FBLN2, CRYAB, TIMP4, SMOC2, CCDC3, LHFPL6, PODN, TNMD, AQP1, CALB2, ECM2, MFAP4, CPE, SFRP1, C1QTNF1, SLIT3, MFAP5, MEDAG, AOC3,
CCDC80, THBS4, ITIH5, CILP, PCOLCE2, PLAAT5, MXRA8, C11orf96, PLIN4, CPXM2, FAM180B, CXCL14, PTGIS, SORBS1, FAM43B, LEP, DEPP1, PLIN1, CFD, CCN5, GLT8D2, TRARG1, COPZ2, FBLN1, HSPB2,
ITGA7, EFEMP2, TNXB, PENK, TPPP3, OLFML3, INMT, AQP7, OGN, BOC, CRTAP, SPRY1, C1QTNF2, BCL2L2, PLPP3, IGFBP6, ERRFI1, MMP28, CTSK, C1R, PLAC9, RP11-481H12.1, HAS1, MGP, ANGPTL2,
CYBRD1, WNT11, SCN4B, HSPB2-C11orf52, PHYHIP, FHL5, AVPR1A, GPC3, VEGFD, NBL1, RRAD, ANGPTL5, RXRG, PCDHB7, FMOD, TMOD1, C2orf66, CBLN4, ADAM33, GDF10, PRELP, DSTN, ACKR3, FHL1, IGKV1OR10-1,
CYGB, TMEM47, AEBP1, CHRDL1, PDGFRL, FXYD1, THRSP, STEAP4, PROS1, MRAS, HIGD1AP11, COL6A1, OLFML1, MSRB3, ID4, COL6A2, SBSPON, SNAI1, NEXN, FSTL3, BARX1, OMD, GSC, XG, NXPH3,
KLF4, CRISPLD2, ADAMTS4, ATP1A2, NFIX, GASK1A, COL16A1, PALM, FSTL1, GSTM5, GINM1, DCN, APCDD1, SLC1A7, EGR1, RAPGEF4, PLA2G5, AQP7P4, DPT, PLN, PDLIM3, SELENOM, GAS1, CHSY1, TWIST2,
MGST3, FAM180A, ABCA8, SELENOW, GAS6, MYOCD, FILIP1L, LUM, ANKRD29, C1QTNF7, RAMP2, ABCA10, SPARCL1, LGALS3, CYP4F24P, RBPMS, AGTR1, AC013461.1, SPSB1, NRN1, TPM2, ARHGEF15, LMX1A, TEAD3, P2RX6P,
PID1, TCEAL1, SCARA3, SMIM10, FERMT2, ITGB1BP1, LNP1, ANGPTL1, HERC2P9, PALMD, GFPT2, PCDHB4, EBF2, RCAN1, OSBPL1A, SOCS3, RIPPLY2, OSR2, RERG, SGCA, IGHV3OR15-7, LEFTY2, MAOB, IGFBP5, NDN,
HRCT1, HSPB8, EMP1, KANK2, MMP23A, HEYL, GSN, DPYSL3, RP11-136C24.3, MAP3K6, PPP1R1A, TCEAL4, RAMP3, ZCCHC24, TSPAN8, SCRG1, S100A13, PDE1A, ACTA2, BMERB1, ART5, ENTREP1, AQP7P5, KLF9, LRRN4CL,
SGCE, SGK1, PLA2G4A, TCEAL7, PLAAT1, C16orf89, CASQ2, TAGLN, CRLF1, TRIB1, SRPX, PDZRN3, HEPN1, GDF6, PLCXD3, MYOC, TGFB3, CYP4X1, NPTN, APOD, MMP27, LEPROT, IRAG1, ISLR, ZIC4,
GPD1, EDIL3, AC092718.1, ARL2, HOXC9, BDH2, LPL, GDF3, HDC, HERC2P2, SVEP1, MTURN, DDR2, CHST3, FHL2, CNN1, BCAM, LAPTM4A, C1QTNF4, GJC2, PLAAT3, PDGFC, HRC, SEMA3B, PPP1R14A,
NR4A1, PLA1A, FAXDC2, CLEC3B, SOX7, PHLDB1, SLC25A25, PMP22, ADGRA2, HOXC10, RASL12, MMP2, CASKIN2, ANO1, ADAMTS15, MUSTN1, ELN, MXRA7, HAS2, HMGCLL1, CSRP1, PPIC, CAB39L, DES, HTRA3
